# cellular response to insulin stimulus (GO:0032869)

Organism: Drosophila melanogaster
Source: FlyEnrichr library GO Biological Process 2018
Set type: genes annotated to a Gene Ontology biological process

Genes (45):
- Lnk (Lnk)
- Pvr (PDGF- and VEGF-receptor related)
- Ilp5 (Insulin-like peptide 5)
- nclb (no child left behind)
- Ilp1 (Insulin-like peptide 1)
- CG7069 (uncharacterized protein)
- S6k (Ribosomal protein S6 kinase)
- Akt (Akt kinase)
- CG11249 (uncharacterized protein)
- rl (rolled)
- raptor (raptor)
- Ilp3 (Insulin-like peptide 3)
- CG12229 (uncharacterized protein)
- mTor (mechanistic Target of rapamycin)
- Ilp6 (Insulin-like peptide 6)
- Lpin (Lipin)
- foxo (forkhead box, sub-group O)
- chico (chico)
- Sirt1 (Sirtuin 1)
- sima (similar)
- CG2964 (uncharacterized protein)
- PyK (Pyruvate kinase)
- Dsor1 (Downstream of raf1)
- Sik2 (Salt-inducible kinase 2)
- Sin1 (SAPK-interacting protein 1)
- Thor (thor)
- Pi3K92E (Phosphatidylinositol 3-kinase 92E)
- Ilp8 (Insulin-like peptide 8)
- Pdk1 (Phosphoinositide-dependent kinase 1)
- CG7362 (uncharacterized protein)
- cnk (connector enhancer of ksr)
- Hnf4 (Hepatocyte nuclear factor 4)
- rictor (rapamycin-insensitive companion of Tor)
- srl (spargel)
- Ilp4 (Insulin-like peptide 4)
- Rab10 (Rab10)
- Myc (Myc)
- Ilp7 (Insulin-like peptide 7)
- Sik3 (Salt-inducible kinase 3)
- Rab8 (Rab8)
- tgo (tango)
- Rheb (Ras homolog enriched in brain)
- InR (Insulin-like receptor)
- Pi3K21B (Pi3K21B)
- Ilp2 (Insulin-like peptide 2)
